Transcription factor: POU2F2 (POU class 2 homeobox 2)
Species: Homo sapiens
Database: TransmiR v3, literature

Repressed microRNAs (1):
- hsa-mir-198: PMID 23989979
